Isaac's syndrome
Homo sapiens, Enrichr library Rare Diseases GeneRIF ARCHS4 Predictions

Set type: genes associated with a disease
Resource: https://www.ncbi.nlm.nih.gov/gene/about-generif

Genes (200):
ACO2, ADAM11, ADAM23, ADCY5, ADGRF4, AFG3L2, AK5, ANLN, ANXA2, AP2M1, ARF3, ARPC1A, ARPP19, ASPNAT, ATP1A3, ATP2A2, ATP2B2, ATP2B3, ATP5F1B, ATP5PB, ATP6V1C1, ATP6V1E1, BCL2L2, CA11, CABP1,
CADM3, CALM1, CALM3, CAMK2A, CAMK2B, CAMKK2, CAPN2, CBLN3, CCDC47, CCK, CCT3, CCT4, CCT5, CCT6A, CD9, CDC50A, CEND1, CEP55, CHN1, CHRM1, CKMT1B, CLIC4, CLTB, CLTC, CPLX1,
CPLX2, CTNNA1, CTNNB1, CYCS, DIRAS1, DIRAS2, DLG4, DNAJC6, DNM1, DSC3, DSTN, DYNLL1, EIF1AX, EIF4H, ETF1, FAIM2, FAT2, FBXL16, FKBP1A, FZD6, GABRA1, GABRD, GALNT17, GARS1, GAS7,
GHITM, GJB3, GJB5, GNG12, GOT1, GOT2, GPR87, GRIN1, HCN2, HHATL, HPCAL4, IARS2, ICMT, IDS, IPO7, IRF6, JPH3, KCNA2, KCNC1, KCNJ4, KCNJ9, KCNS1, KIF5A, KIF5B, LGI3,
LYNX1, MAP1A, MAP2K1, MAP4, MAPRE3, MFN2, MRFAP1, MRPL3, MTCH1, MTURN, MYL12B, NAA50, NAPB, NARS1, NCDN, NCEH1, NCS1, NDRG4, NECTIN1, NGEF, NIPA2, NPTN, NPTX1, NUAK1, OLFM1,
OPA1, PACSIN1, PERP, PFKP, PGAM1, PHYHIP, PITPNM3, PKM, PPFIA4, PPIA, PPP2R2C, PPP3R1, PRKAR1B, PRNP, PSMD2, PTGES3, PTPN11, RAB3A, RAB6A, RAD23B, RASGRF1, RBFOX1, REEP5, RHEB, RIMS3,
RYR2, S100A10, S100A16, SERPINB5, SFN, SH2D5, SLC12A5, SLC17A7, SLC25A23, SLC25A3, SLC25A4, SLC41A1, SLC6A17, SLC6A7, SLC8A2, SMS, SNAP25, SNAP91, SNCB, SPTBN4, SSR3, STX1B, STXBP1, SULT4A1, SV2B,
SYN1, SYN2, SYNGR1, SYNPR, SYP, SYT1, TMED2, TMEM151B, TOMM20, TPPP, TUBB4A, TUBB6, TWF1, TXN, UBE2E1, UBQLN1, VDAC1, VDAC2, VSNL1, YWHAB, YWHAE, YWHAG, YWHAH, YWHAZ, ZNF365
